Organism: Rattus norvegicus
Source: miEAA, Published expressed tissue mature

microRNAs (273):
rno-let-7a-1-3p, rno-let-7a-5p, rno-let-7b, rno-let-7b-3p, rno-let-7c-1-3p, rno-let-7c-5p, rno-let-7d, rno-let-7d-3p, rno-let-7e, rno-let-7f-5p, rno-let-7i, rno-miR-1-3p, rno-miR-1-5p, rno-miR-100-5p, rno-miR-101a-3p, rno-miR-101b-3p, rno-miR-103-3p, rno-miR-106b-5p, rno-miR-107-3p, rno-miR-10a-3p, rno-miR-10a-5p, rno-miR-10b-3p, rno-miR-10b-5p, rno-miR-1188-3p, rno-miR-122-5p,
rno-miR-1224, rno-miR-1249, rno-miR-125a-3p, rno-miR-125a-5p, rno-miR-125b-5p, rno-miR-126a-3p, rno-miR-126a-5p, rno-miR-127-3p, rno-miR-128-3p, rno-miR-129-1-3p, rno-miR-129-2-3p, rno-miR-130a-3p, rno-miR-132-3p, rno-miR-133a-3p, rno-miR-133a-5p, rno-miR-133b-3p, rno-miR-133c, rno-miR-134-5p, rno-miR-135a-5p, rno-miR-136-3p, rno-miR-136-5p, rno-miR-137-3p, rno-miR-138-5p, rno-miR-139-3p, rno-miR-139-5p,
rno-miR-140-3p, rno-miR-140-5p, rno-miR-142-3p, rno-miR-142-5p, rno-miR-143-3p, rno-miR-143-5p, rno-miR-144-3p, rno-miR-144-5p, rno-miR-145-3p, rno-miR-145-5p, rno-miR-146a-5p, rno-miR-146b-5p, rno-miR-148b-3p, rno-miR-150-3p, rno-miR-150-5p, rno-miR-151-5p, rno-miR-152-3p, rno-miR-154-5p, rno-miR-15b-5p, rno-miR-16-5p, rno-miR-17-5p, rno-miR-181a-1-3p, rno-miR-181a-5p, rno-miR-181b-5p, rno-miR-181c-5p,
rno-miR-181d-5p, rno-miR-184, rno-miR-185-5p, rno-miR-186-5p, rno-miR-188-5p, rno-miR-18a-5p, rno-miR-190a-5p, rno-miR-191a-3p, rno-miR-192-5p, rno-miR-193a-3p, rno-miR-193a-5p, rno-miR-194-5p, rno-miR-1949, rno-miR-195-5p, rno-miR-196a-5p, rno-miR-196b-5p, rno-miR-196c-5p, rno-miR-199a-3p, rno-miR-199a-5p, rno-miR-19a-3p, rno-miR-19b-3p, rno-miR-200b-3p, rno-miR-200c-3p, rno-miR-202-3p, rno-miR-203a-3p,
rno-miR-203b-3p, rno-miR-204-5p, rno-miR-205, rno-miR-20a-5p, rno-miR-20b-5p, rno-miR-21-5p, rno-miR-210-3p, rno-miR-211-3p, rno-miR-211-5p, rno-miR-214-3p, rno-miR-218a-5p, rno-miR-219a-5p, rno-miR-22-3p, rno-miR-22-5p, rno-miR-221-3p, rno-miR-222-3p, rno-miR-223-3p, rno-miR-224-5p, rno-miR-23a-3p, rno-miR-23a-5p, rno-miR-23b-3p, rno-miR-24-2-5p, rno-miR-24-3p, rno-miR-25-3p, rno-miR-26a-5p,
rno-miR-26b-5p, rno-miR-27a-3p, rno-miR-27b-3p, rno-miR-28-5p, rno-miR-290, rno-miR-296-5p, rno-miR-298-5p, rno-miR-2985, rno-miR-299a-5p, rno-miR-29a-3p, rno-miR-29a-5p, rno-miR-29b-3p, rno-miR-29c-3p, rno-miR-29c-5p, rno-miR-300-3p, rno-miR-301a-3p, rno-miR-3085, rno-miR-30a-3p, rno-miR-30a-5p, rno-miR-30b-3p, rno-miR-30b-5p, rno-miR-30c-1-3p, rno-miR-30c-2-3p, rno-miR-30c-5p, rno-miR-30d-5p,
rno-miR-30e-3p, rno-miR-30e-5p, rno-miR-31a-3p, rno-miR-31a-5p, rno-miR-320-3p, rno-miR-322-3p, rno-miR-322-5p, rno-miR-323-3p, rno-miR-324-3p, rno-miR-324-5p, rno-miR-326-3p, rno-miR-327, rno-miR-328a-3p, rno-miR-328a-5p, rno-miR-329-3p, rno-miR-33-5p, rno-miR-331-3p, rno-miR-335, rno-miR-337-3p, rno-miR-337-5p, rno-miR-338-3p, rno-miR-340-3p, rno-miR-340-5p, rno-miR-341, rno-miR-342-3p,
rno-miR-345-5p, rno-miR-347, rno-miR-34a-5p, rno-miR-34b-5p, rno-miR-34c-5p, rno-miR-350, rno-miR-352, rno-miR-3544, rno-miR-3547, rno-miR-3549, rno-miR-3557-3p, rno-miR-3558-3p, rno-miR-3559-5p, rno-miR-3562, rno-miR-3564, rno-miR-3573-3p, rno-miR-3584-5p, rno-miR-3588, rno-miR-3593-3p, rno-miR-361-5p, rno-miR-362-3p, rno-miR-362-5p, rno-miR-363-3p, rno-miR-365-3p, rno-miR-369-5p,
rno-miR-370-3p, rno-miR-374-5p, rno-miR-375-3p, rno-miR-376a-3p, rno-miR-376b-3p, rno-miR-376b-5p, rno-miR-376c-3p, rno-miR-378a-3p, rno-miR-378a-5p, rno-miR-379-5p, rno-miR-381-3p, rno-miR-382-5p, rno-miR-384-5p, rno-miR-409a-3p, rno-miR-410-3p, rno-miR-411-3p, rno-miR-411-5p, rno-miR-421-3p, rno-miR-423-5p, rno-miR-425-5p, rno-miR-434-3p, rno-miR-450a-5p, rno-miR-451-5p, rno-miR-455-3p, rno-miR-455-5p,
rno-miR-466b-2-3p, rno-miR-466b-3p, rno-miR-466b-5p, rno-miR-483-3p, rno-miR-483-5p, rno-miR-484, rno-miR-487b-3p, rno-miR-494-3p, rno-miR-495, rno-miR-497-5p, rno-miR-499-5p, rno-miR-500-3p, rno-miR-503-5p, rno-miR-505-3p, rno-miR-505-5p, rno-miR-511-3p, rno-miR-532-3p, rno-miR-532-5p, rno-miR-539-5p, rno-miR-541-5p, rno-miR-542-3p, rno-miR-542-5p, rno-miR-582-3p, rno-miR-582-5p, rno-miR-598-3p,
rno-miR-652-3p, rno-miR-652-5p, rno-miR-664-3p, rno-miR-667-3p, rno-miR-672-5p, rno-miR-674-3p, rno-miR-702-3p, rno-miR-760-3p, rno-miR-7a-1-3p, rno-miR-7a-5p, rno-miR-7b, rno-miR-872-5p, rno-miR-874-3p, rno-miR-92a-3p, rno-miR-93-5p, rno-miR-96-5p, rno-miR-98-5p, rno-miR-99a-3p, rno-miR-99a-5p, rno-miR-99b-3p, rno-miR-99b-5p, rno-miR-9a-3p, rno-miR-9a-5p

microRNA set: Vein
